retrograde transport, plasma membrane to Golgi
Rattus norvegicus, Gene Ontology annotations

The directed movement of substances from the plasma membrane back to the trans-Golgi network, mediated by vesicles.

Identifier: GO:0035526
Parent terms: is a vesicle-mediated transport
Aspect: biological process
Evidence codes: ISO sequence orthology; ISS sequence or structural similarity

Genes annotated directly (2):
- Rab43 (RAB43, member RAS oncogene family): involved in, ISS; ISO
- Usp6nl (USP6 N-terminal like): involved in, ISO
